Hypoactive delirium
Homo sapiens, DisGeNET, all sources

UMLS: C3203501
Class: Mental or Behavioral Dysfunction

Score below 0.1, mostly text-mined (7):
ACHE, CALM1, CALM2, CALM3, KRIT1, IL10, CAMKMT
